microRNA set: positive regulation of blood coagulation
Species: Homo sapiens
Database: miEAA, miRPathDB GO Biological process mature

microRNAs (3):
- hsa-miR-153-3p
- hsa-miR-224-5p
- hsa-miR-1-3p
